hypercholesterolemia
Homo sapiens, Enrichr library OMIM Expanded

Set type: genes associated with a disease
Resource: http://www.omim.org/downloads

Genes (86):
ADCY1 ADCY2 ADCY5 ADORA2A ADRB2 AHR AIP AKAP13 APC APOA2 APOB ARHGEF4 ARNT AXIN2 BUB1 CAV1 CAV3 CCND1 CDK1 CDX2 CEBPA CGA CREB1 CREBBP CRHR1
CSNK2A1 CSNK2A2 CTBP1 CTNNB1 CXCR2 DRD1 DRD2 EGFR EP300 EPHX2 FOS FUS GIPC1 GNAI2 GNAQ GNAS GTF2B HDAC2 HMGA2 HNF1A HNF1B HNF4A HSP90AA1 IGF1R IQGAP1
ITIH4 JAK1 JAK2 KPNA2 LDLR LDLRAP1 LHB LHCGR MEN1 NCOR2 NFKB1 NHERF1 NR2F1 OPRD1 PCSK9 PIK3R1 PLAG1 POU2F1 PPARA PPP1R17 PPP2CA PRKACA PTGIR PTK2 PTPN13
PTPRK PTPRU RELA RGS18 SMAD1 STAT3 TFAP2A THRA TSHB TSHR VIPR1
